TG(20:3n6/15:0/20:4(5Z,8Z,11Z,14Z))
Homo sapiens, Harmonizome dataset HMDB Metabolites of Enzymes

Link: http://www.hmdb.ca/metabolites/HMDB53666
Set type: metabolite
Association: protein-metabolite associations by manual literature curation
Measurement: association by literature curation

Genes (34):
LIPE, LIPA, MGLL, CETP, LIPG, APOE, LIPF, PLB1, PNLIPRP2, PNLIP, CES1, DGAT1, PNPLA4, P4HB, CPT1B, MOGAT1, MTTP, LPL, LIPC, CEL, APOA1, CPT1A, SLC27A1, APOA5, PNLIPRP1,
CPT2, MOGAT2, CD36, APOB, APOC3, PNPLA3, APOA4, DGAT2, MOGAT3
